Disease: autosomal dominant mendelian susceptibility to mycobacterial diseases due to partial IFNgammaR1 deficiency
Species: Homo sapiens
Database: GenCC gene-disease validity submissions
Identifier: MONDO:0014429

Genes (1):
- IFNGR1 (interferon gamma receptor 1): definitive (autosomal dominant, Ambry Genetics); strong (autosomal dominant, Labcorp Genetics (formerly Invitae)) PMID:10192386 PMID:11598613; supportive (autosomal dominant, Orphanet); strong (autosomal recessive, PanelApp Australia) PMID:7815885 PMID:8960475
